Organism: Homo sapiens
Source: miEAA, GO Annotations indirect mature

microRNAs (388):
hsa-miR-4640-5p, hsa-miR-3170, hsa-miR-4645-5p, hsa-miR-6778-5p, hsa-miR-650, hsa-miR-148b-3p, hsa-miR-3202, hsa-miR-3665, hsa-miR-302a-3p, hsa-miR-619-3p, hsa-miR-4516, hsa-miR-641, hsa-miR-20b-5p, hsa-miR-4659a-3p, hsa-miR-3689b-3p, hsa-let-7e-5p, hsa-miR-4659b-3p, hsa-miR-6855-5p, hsa-miR-503-5p, hsa-miR-665, hsa-miR-582-5p, hsa-miR-375-3p, hsa-miR-5091, hsa-miR-1238-3p, hsa-miR-149-3p,
hsa-miR-4718, hsa-miR-96-5p, hsa-miR-3714, hsa-miR-645, hsa-miR-939-5p, hsa-miR-7704, hsa-miR-639, hsa-miR-101-3p, hsa-miR-3937, hsa-miR-4330, hsa-miR-3617-5p, hsa-miR-6749-5p, hsa-miR-6796-5p, hsa-miR-6883-5p, hsa-miR-892c-5p, hsa-miR-7157-5p, hsa-miR-7162-3p, hsa-miR-148a-3p, hsa-miR-3198, hsa-miR-4724-5p, hsa-miR-616-5p, hsa-miR-6827-5p, hsa-miR-124-3p, hsa-miR-570-3p, hsa-miR-767-3p,
hsa-miR-345-5p, hsa-miR-372-3p, hsa-let-7a-5p, hsa-miR-3927-3p, hsa-miR-1260b, hsa-miR-520f-5p, hsa-miR-3160-3p, hsa-miR-423-3p, hsa-miR-1229-3p, hsa-miR-5196-5p, hsa-miR-328-5p, hsa-miR-3910, hsa-miR-548e-3p, hsa-miR-940, hsa-miR-4291, hsa-miR-132-3p, hsa-miR-6816-5p, hsa-miR-4650-3p, hsa-miR-6885-5p, hsa-miR-542-3p, hsa-miR-146a-5p, hsa-miR-6761-5p, hsa-miR-548t-3p, hsa-miR-4488, hsa-miR-196a-5p,
hsa-miR-4768-3p, hsa-miR-365a-3p, hsa-miR-548m, hsa-miR-4533, hsa-miR-4643, hsa-miR-5193, hsa-let-7f-5p, hsa-miR-30b-3p, hsa-miR-509-3-5p, hsa-miR-1911-3p, hsa-miR-519a-3p, hsa-miR-6508-3p, hsa-miR-6722-3p, hsa-miR-3196, hsa-miR-6805-5p, hsa-miR-4710, hsa-miR-7843-5p, hsa-let-7b-5p, hsa-miR-4443, hsa-miR-4747-5p, hsa-miR-6799-5p, hsa-miR-4707-5p, hsa-miR-4731-5p, hsa-miR-6765-5p, hsa-miR-5572,
hsa-miR-708-5p, hsa-miR-4670-3p, hsa-miR-6874-5p, hsa-miR-583, hsa-miR-4721, hsa-miR-6503-5p, hsa-miR-6089, hsa-miR-206, hsa-miR-3689d, hsa-miR-520b-3p, hsa-miR-6763-5p, hsa-miR-6842-5p, hsa-miR-5787, hsa-miR-4478, hsa-miR-6858-5p, hsa-miR-217-5p, hsa-miR-4748, hsa-miR-3180-3p, hsa-miR-1233-5p, hsa-miR-6801-5p, hsa-miR-3150a-3p, hsa-miR-519c-3p, hsa-miR-3672, hsa-miR-15b-5p, hsa-miR-520h,
hsa-miR-93-5p, hsa-miR-6818-5p, hsa-miR-5196-3p, hsa-miR-1207-5p, hsa-miR-3668, hsa-miR-20a-5p, hsa-miR-6749-3p, hsa-miR-512-5p, hsa-miR-6752-5p, hsa-miR-4700-3p, hsa-miR-6841-5p, hsa-miR-6787-5p, hsa-miR-4268, hsa-miR-6780a-5p, hsa-miR-4769-5p, hsa-miR-6887-5p, hsa-miR-6790-5p, hsa-miR-195-5p, hsa-miR-28-5p, hsa-miR-6786-3p, hsa-miR-6124, hsa-miR-3689c, hsa-miR-6847-5p, hsa-miR-4281, hsa-miR-296-3p,
hsa-miR-654-3p, hsa-miR-5703, hsa-miR-4668-5p, hsa-miR-4436b-3p, hsa-miR-8485, hsa-miR-5681a, hsa-miR-15a-5p, hsa-miR-4682, hsa-miR-657, hsa-miR-6759-5p, hsa-miR-181b-5p, hsa-miR-4719, hsa-miR-6819-5p, hsa-miR-3659, hsa-miR-4265, hsa-let-7g-5p, hsa-miR-7110-5p, hsa-miR-505-5p, hsa-miR-519e-3p, hsa-miR-5008-5p, hsa-miR-942-5p, hsa-miR-4267, hsa-miR-4434, hsa-miR-938, hsa-miR-3663-3p,
hsa-miR-371b-5p, hsa-miR-6765-3p, hsa-miR-670-3p, hsa-miR-581, hsa-miR-7109-5p, hsa-miR-4458, hsa-miR-450a-2-3p, hsa-miR-198, hsa-miR-4483, hsa-miR-572, hsa-miR-1825, hsa-miR-6774-3p, hsa-miR-3617-3p, hsa-miR-4310, hsa-miR-4673, hsa-miR-455-3p, hsa-miR-6893-5p, hsa-miR-182-5p, hsa-miR-202-3p, hsa-miR-6798-5p, hsa-miR-642b-3p, hsa-miR-95-3p, hsa-miR-147a, hsa-miR-4717-3p, hsa-miR-4778-3p,
hsa-miR-1908-5p, hsa-miR-18a-3p, hsa-miR-4260, hsa-miR-4487, hsa-miR-2115-5p, hsa-miR-499a-5p, hsa-miR-323a-5p, hsa-miR-4690-3p, hsa-miR-506-5p, hsa-miR-17-5p, hsa-miR-4289, hsa-miR-3150b-3p, hsa-miR-637, hsa-miR-152-3p, hsa-miR-106b-5p, hsa-miR-6887-3p, hsa-miR-6895-5p, hsa-miR-3139, hsa-miR-6785-5p, hsa-miR-6763-3p, hsa-miR-4322, hsa-miR-6721-5p, hsa-miR-6884-5p, hsa-miR-544b, hsa-miR-506-3p,
hsa-miR-873-3p, hsa-let-7i-5p, hsa-miR-6795-5p, hsa-miR-7107-3p, hsa-miR-6768-3p, hsa-miR-4295, hsa-miR-5088-3p, hsa-miR-660-3p, hsa-miR-4257, hsa-miR-493-5p, hsa-miR-642a-3p, hsa-miR-4999-5p, hsa-miR-4653-3p, hsa-miR-4464, hsa-miR-106a-5p, hsa-miR-4418, hsa-miR-1343-5p, hsa-miR-203a-5p, hsa-miR-22-3p, hsa-miR-4697-5p, hsa-miR-19a-3p, hsa-miR-4309, hsa-miR-4436a, hsa-miR-4654, hsa-miR-6865-5p,
hsa-miR-6815-5p, hsa-miR-7974, hsa-miR-6851-5p, hsa-miR-4790-5p, hsa-miR-615-5p, hsa-miR-6803-3p, hsa-miR-4531, hsa-miR-4455, hsa-miR-4505, hsa-miR-4537, hsa-miR-548ap-3p, hsa-miR-4658, hsa-miR-5000-3p, hsa-miR-3175, hsa-miR-3169, hsa-miR-4500, hsa-miR-486-3p, hsa-miR-7847-3p, hsa-miR-6825-5p, hsa-miR-6779-5p, hsa-miR-6828-3p, hsa-miR-208b-3p, hsa-miR-5571-5p, hsa-miR-519b-3p, hsa-let-7d-5p,
hsa-miR-181a-5p, hsa-miR-567, hsa-miR-6752-3p, hsa-miR-485-5p, hsa-miR-6873-5p, hsa-miR-335-5p, hsa-miR-10b-5p, hsa-miR-6074, hsa-miR-6500-5p, hsa-miR-6893-3p, hsa-miR-6867-5p, hsa-miR-578, hsa-miR-5584-5p, hsa-miR-373-5p, hsa-miR-6740-5p, hsa-miR-3180, hsa-miR-520a-3p, hsa-miR-4784, hsa-miR-6880-5p, hsa-miR-1237-5p, hsa-miR-4296, hsa-miR-4681, hsa-miR-3929, hsa-miR-4728-5p, hsa-miR-16-5p,
hsa-miR-663a, hsa-miR-6812-5p, hsa-miR-5587-3p, hsa-miR-589-3p, hsa-miR-519d-3p, hsa-miR-146b-5p, hsa-miR-548aa, hsa-miR-1537-5p, hsa-miR-208a-3p, hsa-miR-3616-3p, hsa-miR-370-3p, hsa-miR-1293, hsa-miR-3689a-3p, hsa-miR-515-3p, hsa-miR-6753-3p, hsa-miR-574-5p, hsa-miR-1827, hsa-miR-133a-3p, hsa-miR-365b-3p, hsa-miR-363-3p, hsa-miR-1273h-5p, hsa-miR-1909-3p, hsa-miR-4632-5p, hsa-miR-1304-5p, hsa-miR-3675-3p,
hsa-miR-1248, hsa-miR-302d-3p, hsa-miR-1197, hsa-miR-576-5p, hsa-miR-4329, hsa-miR-4504, hsa-miR-6735-5p, hsa-miR-6808-5p, hsa-miR-449b-3p, hsa-miR-6753-5p, hsa-miR-8078, hsa-miR-548c-3p, hsa-miR-4524a-3p, hsa-miR-6831-5p, hsa-miR-2355-5p, hsa-miR-1910-3p, hsa-miR-6879-5p, hsa-miR-374b-5p, hsa-miR-98-5p, hsa-miR-7855-5p, hsa-miR-6854-5p, hsa-miR-3612, hsa-miR-145-5p, hsa-miR-6802-5p, hsa-miR-3611,
hsa-miR-34a-5p, hsa-miR-5685, hsa-miR-5010-3p, hsa-miR-125a-5p, hsa-miR-4722-5p, hsa-miR-6882-3p, hsa-miR-34a-3p, hsa-miR-6737-5p, hsa-miR-4290, hsa-miR-7151-3p, hsa-miR-6864-3p, hsa-miR-4527, hsa-miR-6732-5p, hsa-miR-4633-3p, hsa-miR-558, hsa-miR-210-3p, hsa-miR-6501-3p, hsa-miR-299-5p, hsa-miR-6511a-5p, hsa-miR-1972, hsa-miR-212-3p, hsa-miR-4648, hsa-miR-6832-5p, hsa-miR-4254, hsa-miR-509-5p,
hsa-miR-1288-3p, hsa-miR-4726-5p, hsa-miR-4732-5p, hsa-miR-2277-3p, hsa-miR-4763-3p, hsa-miR-2113, hsa-miR-4689, hsa-miR-129-5p, hsa-let-7c-5p, hsa-miR-6886-3p, hsa-miR-298, hsa-miR-4773, hsa-miR-6804-3p

microRNA set: cellular response to extracellular stimulus (GO:0031668)
